GO term: extracellular matrix structural constituent
Species: Danio rerio
Database: Gene Ontology annotations
Description: The action of a molecule that contributes to the structural integrity of the extracellular matrix.
Identifier: GO:0005201
Parent terms: is a structural molecule activity
Child terms with annotated genes: extracellular matrix structural constituent conferring tensile strength (27); structural constituent of egg coat (10); structural constituent of synapse-associated extracellular matrix (1)
Aspect: molecular function
Evidence codes: IBA biological aspect of ancestor; IEA electronic annotation

Genes annotated directly: enables, IEA (20):
col5a2b, elnb, col11a2, col5a3b, col4a2, col5a1, elna, col27a1b, col27a1a, col11a1a, col4a6, col5a3a, si:dkey-21p1.3, si:ch211-196i2.1, col4a5, col5a2a, col24a1, col4a3, col4a1, col4a4

Genes annotated directly: enables, IBA (10):
comp thbs2b thbs3b thbs4b megf11 si:ch211-39f2.3 muc5.3 thbs4a thbs1b pear1

Further genes annotated to more specific terms (27):
- emid1 (EMI domain containing 1)
- zp3.1 (zona pellucida glycoprotein 3, tandem duplicate 1)
- lamb2 (laminin subunit beta 2)
- zp2.6 (zona pellucida glycoprotein 2, tandem duplicate 6)
- zp2.5 (zona pellucida glycoprotein 2, tandem duplicate 5)
- col9a3 (collagen, type IX, alpha 3)
- scara3 (scavenger receptor class A, member 3)
- col15a1b (collagen, type XV, alpha 1b)
- col16a1 (collagen, type XVI, alpha 1)
- zp3c (zona pellucida glycoprotein 3c)
- col17a1b (collagen, type XVII, alpha 1b)
- zp2.3 (zona pellucida glycoprotein 2, tandem duplicate 3)
- zp3d.2 (zona pellucida glycoprotein 3d tandem duplicate 2)
- col17a1a (collagen, type XVII, alpha 1a)
- si:zfos-1505d6.3 (si:zfos-1505d6.3)
- col9a1b (collagen, type IX, alpha 1b)
- col9a2 (collagen type IX alpha 2 chain)
- zp3a.1 (zona pellucida glycoprotein 3a, tandem duplicate 1)
- col18a1a (collagen type XVIII alpha 1 chain a)
- zp3.2 (zona pellucida glycoprotein 3, tandem duplicate 2)
- zmp:0000000760 (zmp:0000000760)
- col28a2a (collagen, type XXVIII, alpha 2a)
- col8a1b (collagen, type VIII, alpha 1b)
- col8a2 (collagen, type VIII, alpha 2)
- zp2.1 (zona pellucida glycoprotein 2, tandem duplicate 1)
- col10a1a (collagen, type X, alpha 1a)
- col26a1 (collagen, type XXVI, alpha 1)
